regulation of adaptive immune response
Gallus gallus, Gene Ontology annotations

Any process that modulates the frequency, rate, or extent of an adaptive immune response.

Identifier: GO:0002819
Parent terms: is a regulation of immune response
Regulates: regulates adaptive immune response
Child terms with annotated genes: negative regulation of adaptive immune response (18); positive regulation of adaptive immune response (47); regulation of adaptive immune response based on somatic recombination of immune receptors built from immunoglobulin superfamily domains (62); regulation of adaptive immune memory response (1)
Aspect: biological process
Evidence codes: IEA electronic annotation

Genes annotated directly (3):
- ADCY7 (adenylate cyclase 7): involved in, IEA
- AHR1A (aryl hydrocarbon receptor 1 alpha): involved in, IEA
- IRF7 (interferon regulatory factor 7): involved in, IEA

Further genes annotated to more specific terms (67):
- AKIRIN2 (akirin 2)
- ANXA1 (annexin A1)
- ARID5A (AT rich interactive domain 5A (MRF1-like))
- ASCL2 (achaete-scute family bHLH transcription factor 2)
- B2M (beta-2-microglobulin)
- BCL6 (BCL6 transcription repressor)
- BRD2 (bromodomain containing 2)
- CARD9 (caspase recruitment domain family member 9)
- CATH1 (cathelicidin 1)
- CD1F (CD1F molecule)
- CD1G (CD1G molecule)
- CD226 (CD226 molecule)
- CD4 (CD4 molecule)
- CD81 (CD81 molecule)
- CLCF1 (cardiotrophin-like cytokine factor 1)
- DENND1B (DENN domain containing 1B)
- EP300 (E1A binding protein p300)
- FADD (Fas associated via death domain)
- FBXO38 (F-box protein 38)
- FOXJ1 (forkhead box J1)
- HMCES (5-hydroxymethylcytosine binding, ES cell specific)
- HSPD1 (heat shock protein family D (Hsp60) member 1)
- IL10 (interleukin 10)
- IL12A (interleukin 12A)
- IL12B (interleukin 12B)
- IL18R1 (interleukin 18 receptor 1)
- IL1RL2 (interleukin 1 receptor like 2)
- IL33R (interleukin 33 receptor)
- IL6ST (interleukin 6 signal transducer)
- JAK3 (Janus kinase 3)
- KLHL22 (kelch like family member 22)
- LAG3 (lymphocyte activating 3)
- LOXL3 (lysyl oxidase like 3)
- MSH2 (mutS homolog 2)
- NCKAP1L (NCK associated protein 1 like)
- NFKBIZ (NFKB inhibitor zeta)
- OPA1 (OPA1, mitochondrial dynamin like GTPase)
- PARP3 (poly(ADP-ribose) polymerase family member 3)
- PAXIP1 (PAX interacting protein 1)
- PCASP1 (paracaspase 1)
- PLA2G4A (phospholipase A2 group IVA)
- PMS2 (PMS1 homolog 2, mismatch repair system component)
- PPP1R36 (protein phosphatase 1 regulatory subunit 36)
- PRKCQ (protein kinase C theta)
- PRKCZ (protein kinase C zeta)
- PTPRC (protein tyrosine phosphatase, receptor type C)
- RC3H1 (ring finger and CCCH-type domains 1)
- RC3H2 (ring finger and CCCH-type domains 2)
- RIF1 (replication timing regulatory factor 1)
- RSAD2 (radical S-adenosyl methionine domain containing 2)
- SASH3 (SAM and SH3 domain containing 3)
- SHLD2 (shieldin complex subunit 2)
- SHLD3 (shieldin complex subunit 3)
- SIRT1 (sirtuin 1)
- SKAP1 (src kinase associated phosphoprotein 1)
- SLC15A4 (solute carrier family 15 member 4)
- SUPT6H (SPT6 homolog, histone chaperone)
- TBX21 (T-box transcription factor 21)
- TFRC (transferrin receptor)
- TNFRSF1B (TNF receptor superfamily member 1B)
- TP53BP1 (tumor protein p53 binding protein 1)
- TRAF2 (TNF receptor associated factor 2)
- TRAF6 (TNF receptor associated factor 6)
- UFL1 (UFM1 specific ligase 1)
- USP5 (ubiquitin specific peptidase 5)
- YWHAG (tyrosine 3-monooxygenase/tryptophan 5-monooxygenase activation protein gamma)
- ZC3H12A (zinc finger CCCH-type containing 12A)
